Organism: Homo sapiens
Source: miEAA, miRPathDB GO Biological process mature

microRNAs (18):
hsa-miR-100-5p, hsa-miR-148a-3p, hsa-miR-149-5p, hsa-miR-155-5p, hsa-miR-186-5p, hsa-miR-192-5p, hsa-miR-193b-3p, hsa-miR-210-3p, hsa-miR-215-5p, hsa-miR-26a-5p, hsa-miR-31-5p, hsa-miR-331-3p, hsa-miR-34a-5p, hsa-miR-410-3p, hsa-miR-543, hsa-miR-6070, hsa-miR-615-3p, hsa-miR-708-5p

microRNA set: negative regulation of chromosome organization
